positive regulation of blood vessel endothelial cell proliferation involved in sprouting angiogenesis
Bos taurus, Gene Ontology annotations

Any process that activates or increases the frequency, rate or extent of blood vessel endothelial cell proliferation involved in sprouting angiogenesis.

Identifier: GO:1903589
Synonyms: up regulation of blood vessel endothelial cell proliferation involved in sprouting angiogenesis; up-regulation of blood vessel endothelial cell proliferation involved in sprouting angiogenesis; upregulation of blood vessel endothelial cell proliferation involved in sprouting angiogenesis
Parent terms: is a positive regulation of endothelial cell proliferation; is a regulation of blood vessel endothelial cell proliferation involved in sprouting angiogenesis
Regulates: positively regulates blood vessel endothelial cell proliferation involved in sprouting angiogenesis
Aspect: biological process
Evidence codes: IBA biological aspect of ancestor; IEA electronic annotation

Genes annotated directly (1):
- JCAD (junctional cadherin 5 associated): involved in, IBA

Genes annotated directly: involved in, IEA (6):
AGTR1, FGFBP1, GATA2, HMOX1, NUS1, PPP1R16B
